TFAP2B (transcription factor AP-2 beta)
Homo sapiens, ChEA3 tissue library, pancreas

Content: genes co-expressed with the factor in samples of this tissue

Co-expressed genes (300):
PPP6R2P1, CNTN2, PRDM13, CDKN1C, FAR2P1, MPPED1, CECR2, SRRM4, NRXN3, CABP2, SDK2, TMTC1, LBX1, POU3F4, PAX3, SOX14, GFRA3, GALNT16, CAMKV, SEMA5B, MTCYBP20, EVX1, CLCNKB, BTG2, GOLGA6L4,
TBC1D26, ARL10, ITIH1, MED15P1, SLC6A5, FAM181A, ZIC3, FGF11, RFX4, ACTN3, SOX1, KHDC3L, GOLGA2P6, NEUROD4, GPR50, WNT6, MAGEB4, PCDH19, RPRM, CHAT, CCDC144NL, ZNF445, SLC29A4P2, SLCO1A2, CLN8,
CACNA1I, PCDHA4, UROC1, DPYSL5, MAGED4, GNAT1, GSX1, GSTM2, RP11-546B8.6, REXO1L6P, TUBB8, FRMPD2, ZNF646P1, WSB1, NDNF, TCP10L3, UNCX, PRR20A, PRR20B, PRR20D, PRR20E, NUP210P1, FAM47DP, MAB21L4, NTRK3,
TOGARAM2, RP11-548K12.5, USP17L23, RP11-104C4.2, CDH8, LRRC3B, ZIC4, CHRNA7, NCAN, FAM166AP6, PPP1R26P2, RYR1, KLF8, SPATA31B1P, PRR20C, HES5, TUBB8P5, IGDCC3, ITIH6, PPP2R3B, CYP2A7, DUX4L34, MYCLP2, CRB2, LPA,
USP6, BPIFB4, B3GAT1, ANTXRL, ADGRD1, GRIN2B, RP11-432M8.5, HIF3A, TBC1D28, SPATA31A3, PHF21B, SIGLEC21P, NUTM2F, RAX, AC008072.1, FOXD4L5, XCR1, NEGR1, CELSR2, C16orf96, SPATA31D5P, RP11-402K9.1, DLGAP2, RP11-114H7.2, RP11-395L14.13,
RP13-580B18.2, CT476828.21, CT476828.5, OR7E94P, SPATA31E1, CLUHP11, SLC6A10P, KCNV1, NPAP1P4, AC136616.1, FGF13, SPATA31E2P, ZKSCAN3, IGFL4, UBQLN3, ABCD1P2, DMRTC2, ARX, TEKTL1, RP11-9J18.1, OPN1MW3, SPATA31D2P, SLC14A2, ZIC1, LRTM2,
TTC24, DNAH11, RP11-597A11.3, USP17L2, RP11-169L17.3, SIGLEC29P, SHANK1, GJA8, HLA-L, LCN9, C2CD4C, AL590763.16, GALR1, LILRB5, GS1-590J6.2, OR11A1, ROCK1P1, AZGP1P1, ADCYAP1R1, BAGE2, GOLGA8R, ARK2C, OTP, ERVW-1, RP11-726G1.1,
SLC7A15P, OTOG, AC105342.1, CHRNA4, FTCD, SERPINF2, SHISA9, BPIFA3, KIAA2012, FAM90A2P, ABCB10P1, TCP10L2, ZNF705G, MED15P7, FKBP4P8, TBC1D3P5, DNAJB8, FAM47B, OR8A1, CACNG3, GLDCP1, AC138647.1, ZNF670-ZNF695, NPAS4, SSPOP,
DNM1P34, EPHA3, PATE4, CYP11B2, AKR1B15, GADL1, AL023806.1, LRCH2, SLC22A25, SFTPB, ZAN, PES1P1, EGR3, RP11-12A20.6, RARRES2P7, RP11-486O13.3, RP11-332P22.2, WDR31, OR2T3, CYB5R5, KLRD1, DPEP3, MROH4P, ABCC11, DUX4L45,
LMAN1L, CKBP1, APOL4, PBXIP1, SUCLG2P4, CICP24, TTC34, RP11-231I13.2, CYP4A11, RP11-822E23.6, POU3F2, SULT1C5P, RGR, SOX3, HPSE2, RP11-766F14.2, KCNH6, CETN1, LA16C-60G3.8, KCNA1, TBC1D29P, PROC, SALL1P1, CICP20, LECT2,
CHP2, CAPS2, SPPL2C, OR10U1P, CCDC125, ABCG4, CPN2, DENND2A, S1PR3, GSX2, HS3ST4, RHBDL3, PCSK5, RP13-150K15.1, RP11-232A1.2, RP11-583F24.3, ABCA9, CT476828.20, CYP2E1, SPATA31A1, DNM1P51, CICP8, CYP2G2P, SERPINA13P, MYORG,
POU2AF1, RGS8, AC023274.6, USP17L7, MAPK9, MTCO1P9, CFAP92, TPH2, ROPN1, KYNU, FAM131B, TEX9, KCNT1, RP5-1000K24.2, STARD9, LMX1A, RCC2P5, MGAT4C, VANGL2, FAM171A2, OR9G3P, COL20A1, RP11-536C10.21, KIN, EPS15P1
